ATR-X syndrome
Homo sapiens, Enrichr library Rare Diseases AutoRIF Gene Lists

Set type: genes associated with a disease
Resource: https://amp.pharm.mssm.edu/geneshot/

Genes (52):
- BDNF (brain derived neurotrophic factor)
- HNF1A (HNF1 homeobox A)
- GAN (gigaxonin)
- CIC (capicua transcriptional repressor)
- PASK (PAS domain containing serine/threonine kinase)
- VIT (vitrin)
- SMARCA4 (SWI/SNF related BAF chromatin remodeling complex subunit ATPase 4)
- IDH1 (isocitrate dehydrogenase (NADP(+)) 1)
- ARC (activity regulated cytoskeleton associated protein)
- EGFR (epidermal growth factor receptor)
- PCGF2 (polycomb group ring finger 2)
- PRC1 (protein regulator of cytokinesis 1)
- TERT (telomerase reverse transcriptase)
- SMARCA1 (SNF2 related chromatin remodeling ATPase 1)
- RAD51 (RAD51 recombinase)
- PTEN (phosphatase and tensin homolog)
- REN (renin)
- TRIO (trio Rho guanine nucleotide exchange factor)
- EZH2 (enhancer of zeste 2 polycomb repressive complex 2 subunit)
- AIDA (axin interactor, dorsalization associated)
- DMRT1 (doublesex and mab-3 related transcription factor 1)
- NSD1 (nuclear receptor binding SET domain protein 1)
- FMR1 (fragile X messenger ribonucleoprotein 1)
- ERCC6 (ERCC excision repair 6, chromatin remodeling factor)
- MEN1 (menin 1)
- DNMT3B (DNA methyltransferase 3 beta)
- CA1 (carbonic anhydrase 1)
- ATR (ATR checkpoint kinase)
- SMARCA2 (SWI/SNF related BAF chromatin remodeling complex subunit ATPase 2)
- HP (haptoglobin)
- DAXX (death domain associated protein)
- ATRX (ATRX chromatin remodeler)
- GNMT (glycine N-methyltransferase)
- ATM (ATM serine/threonine kinase)
- RECQL4 (RecQ like helicase 4)
- RB1 (RB transcriptional corepressor 1)
- NME4 (NME/NM23 nucleoside diphosphate kinase 4)
- MECP2 (methyl-CpG binding protein 2)
- ARX (aristaless related homeobox)
- CASP3 (caspase 3)
- BMI1 (BMI1 proto-oncogene, polycomb ring finger)
- RPS6KA3 (ribosomal protein S6 kinase A3)
- DMD (dystrophin)
- PQBP1 (polyglutamine binding protein 1)
- DNMT3L (DNA methyltransferase 3 like)
- ANG (angiogenin)
- TP53 (tumor protein p53)
- PML (PML nuclear body scaffold)
- FBN1 (fibrillin 1)
- IDH2 (isocitrate dehydrogenase (NADP(+)) 2)
- SHPRH (SNF2 histone linker PHD RING helicase)
- RYBP (RING1 and YY1 binding protein)
